iModulon: 28 iModulon
Species: Methylotuvimicrobium buryatense 5GB1
Database: iModulonDB, dataset modulome
Category: Uncharacterized
Method: independent component analysis of an RNA expression compendium
Expression variance explained: 0.61%

Member genes:
- EQU24_RS19155: DUF2182 domain-containing protein [Function unknown]
- EQU24_RS19160: TonB-dependent receptor [Inorganic ion transport and metabolism]
- EQU24_RS20545: iron chelate uptake ABC transporter family permease subunit [Inorganic ion transport and metabolism]
- EQU24_RS20550: hemin ABC transporter substrate-binding protein [Inorganic ion transport and metabolism]
- EQU24_RS20555: pyridoxamine 5'-phosphate oxidase [Inorganic ion transport and metabolism]
- EQU24_RS20560: hypothetical protein [Inorganic ion transport and metabolism]
- EQU24_RS20565: hypothetical protein
- EQU24_RS20570: hypothetical protein
- EQU24_RS20575: hypothetical protein [Carbohydrate transport and metabolism]
- EQU24_RS20580: hypothetical protein
- EQU24_RS20585: TonB-dependent hemoglobin/transferrin/lactoferrin family receptor [Inorganic ion transport and metabolism]
- EQU24_RS20590: hypothetical protein
